Organism: Homo sapiens
Source: HGNC gene groups

Members (4):
MARK1, MARK2, MARK3, MARK4

Gene group: Microtubule affinity regulating kinases (MARK)
References: PMID:19559622.
Identifier: HGNC group 2132
Parent terms: subgroup of CAMK-like family
